ureteral obstruction
Danio rerio, Alliance of Genome Resources disease annotations

An urinary tract obstruction that is characterized by a blockage in one or both of the tubes (ureters) that carry urine from the kidneys to the bladder.

Identifier: DOID:5199
Synonyms: ureteral obstructions
Parent terms: is a ureteral disease; is a urinary tract obstruction
Child terms with annotated genes: congenital anomalies of the kidney and urinary tract 2 (3)
Evidence codes: IEA electronic annotation

Associated genes (58):
- caspb (caspase b): marker via orthology, IEA based on Casp12 (Rno)
- serpine1 (serpin peptidase inhibitor, clade E (nexin, plasminogen activator inhibitor type 1), member 1): marker via orthology, IEA based on Serpine1 (Rno)
- tnfa (tumor necrosis factor a (TNF superfamily, member 2)): marker via orthology, IEA based on Tnf (Rno)
- icam3 (intercellular adhesion molecule 3): marker via orthology, IEA based on Icam1 (Rno)
- pak2a (p21 protein (Cdc42/Rac)-activated kinase 2a): marker via orthology, IEA based on Pak2 (Rno)
- pdgfbb (platelet derived growth factor subunit Bb): marker via orthology, IEA based on Pdgfb (Rno)
- ifng1 (interferon gamma 1): implicated via orthology, IEA based on Ifng (Rno)
- col1a1b (collagen, type I, alpha 1b): marker via orthology, IEA based on Col1a1 (Rno)
- arg2 (arginase 2): marker via orthology, IEA based on Arg2 (Rno)
- mtor (mechanistic target of rapamycin kinase): marker via orthology, IEA based on Mtor (Rno)
- caspbl (caspase b, like): marker via orthology, IEA based on Casp12 (Rno)
- avpr2ab (arginine vasopressin receptor 2a, duplicate b): marker via orthology, IEA based on Avpr2 (Rno)
- gja4 (gap junction protein alpha 4): marker via orthology, IEA based on Gja4 (Rno)
- parp1 (poly (ADP-ribose) polymerase 1): marker via orthology, IEA based on Parp1 (Rno)
- gja5b (gap junction protein, alpha 5b): marker via orthology, IEA based on Gja5 (Rno)
- skila (SKI-like proto-oncogene a): marker via orthology, IEA based on Skil (Rno)
- tnfrsf1a (tumor necrosis factor receptor superfamily, member 1a): marker via orthology, IEA based on Tnfrsf1a (Rno)
- irf1b (interferon regulatory factor 1b): marker via orthology, IEA based on Irf1 (Rno)
- adcy6a (adenylate cyclase 6a): marker via orthology, IEA based on Adcy6 (Rno)
- mapk3 (mitogen-activated protein kinase 3): implicated via orthology, IEA based on Mapk3 (Rno)
- col1a2 (collagen, type I, alpha 2): marker via orthology, IEA based on Col1a2 (Rno)
- zmp:0000001138 (zmp:0000001138): marker via orthology, IEA based on B2m (Rno)
- casp3b (caspase 3, apoptosis-related cysteine peptidase b): marker via orthology, IEA based on Casp3 (Rno)
- hsd11b2 (hydroxysteroid 11-beta dehydrogenase 2): marker via orthology, IEA based on Hsd11b2 (Rno)
- relb (RELB proto-oncogene, NF-kB subunit): implicated via orthology, IEA based on Relb (Rno)
- adamts1 (ADAM metallopeptidase with thrombospondin type 1 motif, 1): marker via orthology, IEA based on Adamts1 (Rno)
- pak2b (p21 protein (Cdc42/Rac)-activated kinase 2b): marker via orthology, IEA based on Pak2 (Rno)
- casp3a (caspase 3, apoptosis-related cysteine peptidase a): marker via orthology, IEA based on Casp3 (Rno)
- irf5 (interferon regulatory factor 5): marker via orthology, IEA based on Irf5 (Rno)
- avpr2aa (arginine vasopressin receptor 2a, duplicate a): marker via orthology, IEA based on Avpr2 (Rno)
- hspa5 (heat shock protein family A (Hsp70) member 5): marker via orthology, IEA based on Hspa5 (Rno)
- col1a1a (collagen, type I, alpha 1a): marker via orthology, IEA based on Col1a1 (Rno)
- b2m (beta-2-microglobulin): marker via orthology, IEA based on B2m (Rno)
- caspa (caspase a): marker via orthology, IEA based on Casp12 (Rno)
- mapk1 (mitogen-activated protein kinase 1): implicated via orthology, IEA based on Mapk1 (Rno)
- gja5a (gap junction protein, alpha 5a): marker via orthology, IEA based on Gja5 (Rno)
- il1b (interleukin 1, beta): implicated via orthology, IEA based on Il1b (Rno)
- sele (selectin E): implicated via orthology, IEA based on Sell (Rno)
- casp7 (caspase 7, apoptosis-related cysteine peptidase): marker via orthology, IEA based on Casp7 (Rno)
- romo1 (reactive oxygen species modulator 1): marker via orthology, IEA based on Romo1 (Rno)
- lum (lumican): marker via orthology, IEA based on Lum (Rno)
- cat (catalase): marker via orthology, IEA based on Cat (Rno)
- drd1b (dopamine receptor D1b): marker via orthology, IEA based on Drd1 (Rno)
- gjb8 (gap junction protein beta 8): marker via orthology, IEA based on Gjb6 (Rno)
- adcy6b (adenylate cyclase 6b): marker via orthology, IEA based on Adcy6 (Rno)
- ccl38.6 (chemokine (C-C motif) ligand 38, duplicate 6): marker via orthology, IEA based on CCL11 (Hsa)
- akt1 (AKT serine/threonine kinase 1): marker via orthology, IEA based on Akt1 (Rno)
- si:ch73-208g10.1 (si:ch73-208g10.1): marker via orthology, IEA based on Icam1 (Rno)
- il1fma (interleukin-1 family member A): implicated via orthology, IEA based on IL1RN (Hsa)
- gfer (growth factor, augmenter of liver regeneration (ERV1 homolog, S. cerevisiae)): marker via orthology, IEA based on Gfer (Rno)
- cfl1 (cofilin 1): marker via orthology, IEA based on Cfl1 (Rno)
- becn1 (beclin 1, autophagy related): marker via orthology, IEA based on Becn1 (Rno)
- keap1b (kelch like ECH associated protein 1b): marker via orthology, IEA based on Keap1 (Rno)
- admb (adrenomedullin b): marker via orthology, IEA based on Adm (Rno)
- ccn2a (cellular communication network factor 2a): marker via orthology, IEA based on Ccn2 (Rno)
- tnfrsf1b (tumor necrosis factor receptor superfamily, member 1B): marker via orthology, IEA based on Tnfrsf1b (Rno)
- pdgfba (platelet derived growth factor subunit Ba): marker via orthology, IEA based on Pdgfb (Rno)
- edn1 (endothelin 1): marker via orthology, IEA based on Edn1 (Rno)

Further genes annotated to more specific terms (3):
bmp4, tbx18, mmp9
